Gene set: MP_DECREASED_NEURON_NUMBER
Species: Mus musculus
Database: MSigDB 2026.2.Mm, Mammalian Phenotype Ontology
Description: fewer than normal numbers of the cells of the nervous system that receive, conduct, and transmit impulses
Exact source: MP:0008948

Members (378):
Atp6v0a1 Foxn4 Nmnat2 Slc26a5 Ptf1a Adrb2 Pax2 Gucy2e Cerkl Prx Hivep2 Aipl1 Acan Etv4 Sox2 Rpl24 Mef2d Sdccag8 Rp2 Hmx3 Arsg Eya1 Cga Lepr Neurog2
Slc9a6 En1 Myo3a Oat Bmi1 Atoh1 Kmt2d Vim Rpgr Ferd3l Ccdc88a Scyl1 Gas2 E2f1 Fev Tshr Pitx2 Arcn1 Jag1 Myo7a Rd3 Slc26a4 Slc12a7 Pi4k2a Ubb
Lhx6 Efhd1 Shh Atp8a2 Mtnr1a Wnt4 Barhl2 Ntrk1 Cttnbp2 Nrg1 Bcar3 Gdf15 Pou4f3 Arid1b Phyhipl Tardbp Wdr81 Rpl27a Slc7a14 Nptn Magoh Ndp Rreb1 Ncam1 Csf1
Fgf20 Trib2 Zdhhc13 Sncg Atoh7 Ush1g Insm1 Marveld1 Dnmt1 Arx Gphn Ppt1 Entpd3 Crmp1 Mir124a-1 Sema4a Tyr Gh Fgfr1 Zbtb18 Smpd3 Erbb3 Reln Fmo1 Clcf1
Psen1 Pdgfrb Lbx1 Fasl Atf2 Pde6c Zc4h2 Slc25a46 Pcdh9 Rtbdn Hr Kl Atxn7 Pfdn5 Rnf220 Tmprss3 Guca1a Lep Rora Cfap276 Pxdn Atxn3 Gfi1 Cln3 Hhat
Kcnq1 Rlbp1 Eif4h Cdh23 Git1 Zdhhc17 Bcl2 Alg10 Wdr45 Pde6d Smn1 Zfp212 Wls Kat6b Prop1 Sod1 Agtpbp1 Kit Epg5 Slc18a2 Golga2 Ebf2 Lif Igf1r Gm30731
Cngb3 Phf21b Rho Pianp Pomgnt1 Srrm4 Gdpd5 Prph2 Trpc3 1600014C10Rik Whrn Cers1 Pitx3 Gsx1 Gbx1 Ngfr Pura Prom1 Rp1l1 Immt Epor Pde6b Gfra1 Zfp423 Crx
Dmrta2 Vldlr Bbs2 Sumf1 Mir96 Thrb Prkab1 Llgl1 Slc4a7 Col11a1 Ank3 Pou4f2 Slc6a3 Ctnna2 Chchd2 Dctn1 Morc2a Lama2 Rorb Tgfb2 Ghrhr Xpo4 Skor2 Phox2a Clcc1
Ush2a Npc2 Kidins220 Kif5c Mir124a-1hg Rs1 Trim2 Ntf5 Gal Fus Chd7 Tub Hoxc10 Gdf11 Prdm13 Vps35 Tnik Kcne1 Crb1 Igf1 Clcn3 Igfbp3 Egr1 Hgf Camk4
Stra6 Gas7 Klc2 Olig2 Tlcd3b Cfap418 Six6 Scn8a Six1 Mertk Ten1 Slc17a8 Ptpn6 Slc44a2 Crlf1 Nrl Slc12a2 Npc1 Islr2 Zranb1 Tmem43 Otx2 Atp2b2 Mirc35hg Nkx6-1
Ret Pde6a Ncoa6 Klk6 Usp45 Foxg1 Nxnl1 Cp Col25a1 Cx3cr1 Pde6g Cox14 Twnk Slc19a3 Acbd5 Stam Lrp8 Cacna2d2 Opa3 Prnp Drd2 Atxn1 Rnd3 Pou1f1 Gsdme
Ntf3 Syne2 Rhot1 Cdkn2d Lifr Lyst Psap Atp6v1b1 Esr2 Chrna4 Supt16 Gucy1a1 Trim71 Bhlhe22 Rp1 Egr3 Adcyap1 Sox10 Cntfr Tmem176b Nr4a3 Asrgl1 Yap1 Kif21a Carns1
Mir592 Nr1h2 B4galt2 Prdm12 Tulp1 Mitf Map3k1 Fgf2 Hgs Lhx3 Hipk2 Cachd1 Slc1a3 Dync1h1 Egfr Hoxb1 Cnga3 Cys1 Cadps2 Lmx1b Lamb2 Heyl Als2 Trp73 Nefm
Ireb2 Snca Fzd4 Myo15a Ap1g1 Ranbp1 Zic2 Glra1 Cdh2 Cldn9 Ntrk3 Zfp106 Kcnv2 Mecp2 Mif Cacna1f Cntf Clrn1 Pantr2 Serpinf1 Grid2 Kif1b Lmx1a Fos Gdnf
Pax8 Chm Kcnj6 Opa1 Herc1 Bdnf Clp1 Ntrk2 Bsg Tuba1a Nxnl2 Ncald Cngb1 Smoc1 Ldhb Afg3l2 Phyh Kiss1r Naglu C1qtnf5 Cdc14a Slc1a1 Vit Cpap Fmr1
Impg2 Hoxa2 Myo6
